# positive regulation of DNA replication

Organism: Homo sapiens
Source: Harmonizome dataset GO Biological Process Annotations 2025
Set type: biological process
Association: gene-biological process associations from curated gene annotations
Measurement: association by literature curation

Any process that activates or increases the frequency, rate or extent of DNA replication. (Gene Ontology, GO_0045740)

Genes (24):
BRPF3 EREG SMARCA5 NPM2 CDPF1 EGFR FAF1 CDC25A CDT1 CDK2 GLI1 ATAD5 WEE1 CTC1 CDKN1B STN1 DNA2 PCNA DHX9 KAT7 BAZ1A GLI2 PTK6 AGER

Link: http://amigo.geneontology.org/amigo/term/GO:0045740
